Organism: Homo sapiens
Source: miEAA, miRWalk GO mature

microRNAs (17):
hsa-miR-106b-3p, hsa-miR-124-3p, hsa-miR-1296-5p, hsa-miR-149-5p, hsa-miR-193b-3p, hsa-miR-197-3p, hsa-miR-23a-3p, hsa-miR-26a-5p, hsa-miR-324-3p, hsa-miR-331-3p, hsa-miR-335-5p, hsa-miR-484, hsa-miR-505-3p, hsa-miR-877-3p, hsa-miR-9-5p, hsa-miR-92a-3p, hsa-miR-92b-3p

microRNA set: GO0016460 myosin ii complex
